# pyrimidine deoxyribonucleotide catabolic process

Organism: Sus scrofa
Source: Gene Ontology annotations
Aspect: biological process
Evidence codes: IBA biological aspect of ancestor; IEA electronic annotation

The chemical reactions and pathways resulting in the breakdown of a pyrimidine deoxyribonucleotide, a compound consisting of nucleoside (a pyrimidine base linked to a deoxyribose sugar) esterified with a phosphate group at either the 3' or 5'-hydroxyl group of the sugar.

Genes annotated directly (2):
- NT5C (5', 3'-nucleotidase, cytosolic): involved in, IBA; IEA
- NT5M (5',3'-nucleotidase, mitochondrial): involved in, IBA; IEA

Further genes annotated to more specific terms (6):
CDA, DUT, DPYS, DCTPP1, DPYD, UPP2

Identifier: GO:0009223
Synonyms: pyrimidine deoxyribonucleotide breakdown; pyrimidine deoxyribonucleotide catabolism; pyrimidine deoxyribonucleotide degradation
Parent terms: is a pyrimidine nucleotide catabolic process; is a pyrimidine deoxyribonucleotide metabolic process; is a deoxyribose phosphate catabolic process
Child terms with annotated genes: dCMP catabolic process (5); dCTP catabolic process (1); dTMP catabolic process (3); dUMP catabolic process (5); dUTP catabolic process (1)
